Perognathus amplus: curated Gene Ontology annotations
Source: UniProt-GOA
Evidence codes: ISS sequence or structural similarity

mitochondrial inner membrane (cellular component, GO:0005743)
- MT-CYB (Cytochrome b): located in, ISS
